Organism: Homo sapiens
Source: Rat Genome Database disease ontology annotations
Evidence codes: EXP inferred from experiment; IAGP association of genotype and phenotype

Genes annotated directly (2):
- HSD11B2 (hydroxysteroid 11-beta dehydrogenase 2): EXP from CTD PMID:11085685; IAGP from ClinVar; IAGP from OMIM; 6 more
- PRKAR1A (protein kinase cAMP-dependent type I regulatory subunit alpha): EXP from CTD PMID:15521956

Disease: apparent mineralocorticoid excess syndrome
A steroid inherited metabolic disorder characterized by decreased conversion of biologically active cortisol to inactive cortisone resulting in low aldosterone levels, metabolic alkalosis, hypernatremia, hypokalemia and early-onset severe hypertension that has material basis in homozygous or compound heterozygous mutation in the HSD11B2 gene on chromosome 16.
Identifier: DOID:4367
Synonyms: 11-beta-hydroxysteroid dehydrogenase deficiency type 2; AME; AME1; apparent mineralocorticoid excess; cortisol 11-beta-ketoreductase deficiency; HSD11B2-RELATED CONDITION
Parent terms: is a steroid inherited metabolic disorder; is a syndrome; is a adrenal gland hyperfunction
